AHCTF1 (AT-hook containing transcription factor 1)
Homo sapiens, ChEA3 tissue library, circulatory

Content: genes co-expressed with the factor in samples of this tissue

Co-expressed genes (300):
RIF1, ATR, TRIP12, ARFGEF1, USP24, ICE1, PDS5A, LTN1, UBR5, RANBP2, HAUS6, NCKAP1, MTREX, TRAPPC8, WRN, UBR1, DIS3, TASOR2, OPA1, NAA25, MDN1, DNAJC13, PPP6R3, MACF1, ARFGEF2,
BIRC6, AHNAK, UTP20, WDR89, ZC3H14, SETX, DNM1L, USP9X, TAF2, RLIM, USP34, ZBTB11, AQR, SLK, DDX3X, HECTD1, BDP1, PRR14L, RAB3GAP2, DDI2, USP37, CEP295, TPR, NRIP1, CCNT1,
WASHC4, ZGRF1, ZZZ3, EDRF1, TOGARAM1, WDR3, STAG1, NUP153, ZNF407, TAOK1, APC, PRKDC, PIK3CA, DHX15, CPSF2, QSER1, ERCC6L2, MED13, TEX10, APPL1, NEK4, UBA2, NIN, PCM1, IQGAP1,
NOC3L, DST, KIF5B, HEATR1, ATE1, KTN1, U2SURP, PHF20L1, RAPGEF6, MIB1, GNAI3, CRYBG3, LARP1B, REV1, WAPL, ALMS1, ATG2B, MFN1, WDFY3, FRYL, TLK2, G3BP1, CEP97, DICER1, CEP350,
GFM1, PIKFYVE, CHD1, XPO4, FAM199X, NUP58, PPP4R3B, CEP192, ANKRD17, CHD9, DDX21, DMXL1, UHMK1, SACS, RABEP1, OTUD4, MTAP, FAM135A, SMC6, LRPPRC, SP3, MYCBP2, PANK3, UBR2, BLTP1,
TMED8, ANAPC1, MTMR9, TOP2B, DENND4C, KDM5A, MTDH, VPS13C, CLTC, CLOCK, LPGAT1, NAA50, RICTOR, RANBP17, LARP4, AFF4, SBNO1, NCBP1, ZNF189, ZFYVE16, XRN1, HNRNPU, PPP1R12A, BCLAF1, ATAD2B,
SLF2, KPNA4, VPS54, ARHGEF12, CLASP2, CAMSAP2, GAPVD1, RBM27, PTAR1, SRFBP1, PALS2, THADA, UBA6, NUP98, CHML, WDR75, CPLANE1, ZBED6, TRAPPC11, VPS8, CTDSPL2, USP45, BRCA2, GNB4, BTAF1,
SHLD2, DIP2B, SPAG9, SELENOI, HEATR5B, SCLT1, RC3H2, UBE3A, ROCK2, KCTD3, WDR7, RLF, NBEAL1, ZNF507, BLTP3B, RTTN, PTPN4, NEDD1, MED23, ZNF639, ZNF638, SCAF8, COG3, FERRY3, TRIM33,
FAM91A1, RABGGTB, GEN1, VPS13D, GCFC2, GIGYF2, TASOR, UEVLD, ACSL4, NUFIP2, PPFIBP1, IBTK, PSME4, NPAT, DENND4A, UTRN, PPP4R2, PHLPP2, SPG11, CACUL1, ZNF24, LRRC58, PTPN11, CHM, TAF1,
RBAK, MAPK6P3, ZNF451, ZFP30, PBRM1, SMC5, RNF169, GUF1, PHF3, ASCC3, WDR35, MTMR7, ZNF654, ANKRD26, RASA1, SMAD5, FAR1, PRKD3, EPC2, BNIP2, ZNF845, FASTKD2, REST, ROCK1, TUBGCP5,
ZNF644, SLC38A1, AZIN1, VPS13A, PI4K2B, CAND1, STX17, ARMC8, GPATCH2L, EFR3A, MAP2K4, HELZ, PIK3C2A, AKAP11, TAS2R31, USP47, RBMXL1, RELCH, NUP54, MRE11, DCAF17, AFG2A, ALS2, AGTPBP1, PURB,
ZNF148, RBM12, PDS5B, PPIP5K2, PKN2, TAF1D, DNAJB14, DIAPH2, USP33, CDC27, MYO9A, NUP160, CEP170, TRIP11, ZNF800, ECPAS, ERBIN, MIA3, CEP135, RP11-214J9.1, MLH3, OTUD6B, NSD1, SUV39H2, MTF2
